Organism: Mus musculus
Source: miEAA, miRTarBase mature

microRNAs (36):
mmu-miR-717, mmu-miR-3085-3p, mmu-miR-150-5p, mmu-miR-509-5p, mmu-miR-302a-3p, mmu-miR-466a-3p, mmu-miR-467f, mmu-miR-291b-5p, mmu-miR-294-3p, mmu-miR-466n-3p, mmu-miR-669m-3p, mmu-miR-295-3p, mmu-miR-5125, mmu-miR-466g, mmu-miR-467g, mmu-miR-466d-3p, mmu-miR-302b-3p, mmu-miR-291a-5p, mmu-miR-5127, mmu-miR-302d-3p, mmu-miR-1896, mmu-miR-3473d, mmu-miR-3064-5p, mmu-miR-466e-3p, mmu-miR-297b-3p,
mmu-miR-105, mmu-miR-664-3p, mmu-miR-129-1-3p, mmu-miR-3097-3p, mmu-miR-291a-3p, mmu-miR-126a-5p, mmu-miR-674-5p, mmu-miR-466l-3p, mmu-miR-3110-5p, mmu-miR-129-2-3p, mmu-miR-541-5p

microRNA set: Ogdh
